positive regulation of MAP kinase activity (GO:0043406)
Mus musculus, miEAA, GO Annotations indirect mature

microRNAs (194):
mmu-let-7b-5p, mmu-let-7e-5p, mmu-miR-105, mmu-miR-106a-5p, mmu-miR-106b-5p, mmu-miR-10a-5p, mmu-miR-10b-5p, mmu-miR-1187, mmu-miR-1192, mmu-miR-1195, mmu-miR-1198-5p, mmu-miR-1199-5p, mmu-miR-122-5p, mmu-miR-124-3p, mmu-miR-1251-5p, mmu-miR-125b-5p, mmu-miR-126a-3p, mmu-miR-126a-5p, mmu-miR-129-5p, mmu-miR-130b-3p, mmu-miR-135a-5p, mmu-miR-137-3p, mmu-miR-139-5p, mmu-miR-141-3p, mmu-miR-142a-3p,
mmu-miR-143-3p, mmu-miR-145a-5p, mmu-miR-146a-3p, mmu-miR-146a-5p, mmu-miR-148a-3p, mmu-miR-148b-3p, mmu-miR-149-5p, mmu-miR-150-5p, mmu-miR-152-3p, mmu-miR-155-5p, mmu-miR-15a-5p, mmu-miR-16-5p, mmu-miR-17-3p, mmu-miR-17-5p, mmu-miR-181a-5p, mmu-miR-181b-5p, mmu-miR-182-5p, mmu-miR-1896, mmu-miR-18a-5p, mmu-miR-18b-5p, mmu-miR-1927, mmu-miR-193b-3p, mmu-miR-1955-3p, mmu-miR-19a-3p, mmu-miR-19b-3p,
mmu-miR-1b-5p, mmu-miR-200a-3p, mmu-miR-200b-3p, mmu-miR-200c-3p, mmu-miR-203-3p, mmu-miR-205-5p, mmu-miR-206-3p, mmu-miR-208a-5p, mmu-miR-20a-5p, mmu-miR-20b-5p, mmu-miR-214-3p, mmu-miR-216b-5p, mmu-miR-218-5p, mmu-miR-21a-5p, mmu-miR-221-3p, mmu-miR-222-3p, mmu-miR-223-3p, mmu-miR-23b-3p, mmu-miR-24-3p, mmu-miR-26a-5p, mmu-miR-27a-3p, mmu-miR-27b-3p, mmu-miR-290a-5p, mmu-miR-292a-5p, mmu-miR-296-3p,
mmu-miR-297a-5p, mmu-miR-297b-3p, mmu-miR-298-5p, mmu-miR-29a-3p, mmu-miR-29b-1-5p, mmu-miR-29b-2-5p, mmu-miR-29b-3p, mmu-miR-301b-3p, mmu-miR-3065-5p, mmu-miR-3070-2-3p, mmu-miR-3070-3p, mmu-miR-3078-5p, mmu-miR-3082-5p, mmu-miR-3087-3p, mmu-miR-3088-3p, mmu-miR-3089-5p, mmu-miR-3095-5p, mmu-miR-3097-3p, mmu-miR-3097-5p, mmu-miR-30a-5p, mmu-miR-30c-5p, mmu-miR-30e-5p, mmu-miR-31-5p, mmu-miR-3103-3p, mmu-miR-324-3p,
mmu-miR-327, mmu-miR-329-3p, mmu-miR-338-5p, mmu-miR-339-5p, mmu-miR-340-5p, mmu-miR-344d-3p, mmu-miR-344e-3p, mmu-miR-3473d, mmu-miR-34b-5p, mmu-miR-351-5p, mmu-miR-362-3p, mmu-miR-369-3p, mmu-miR-374b-5p, mmu-miR-374c-5p, mmu-miR-376c-3p, mmu-miR-381-3p, mmu-miR-410-3p, mmu-miR-425-5p, mmu-miR-429-3p, mmu-miR-433-3p, mmu-miR-450b-5p, mmu-miR-465a-5p, mmu-miR-465b-5p, mmu-miR-465c-5p, mmu-miR-466a-3p,
mmu-miR-466a-5p, mmu-miR-466b-3p, mmu-miR-466c-3p, mmu-miR-466d-3p, mmu-miR-466d-5p, mmu-miR-466e-3p, mmu-miR-466e-5p, mmu-miR-466f, mmu-miR-466f-3p, mmu-miR-466f-5p, mmu-miR-466g, mmu-miR-466h-5p, mmu-miR-466i-3p, mmu-miR-466i-5p, mmu-miR-466j, mmu-miR-466k, mmu-miR-466l-3p, mmu-miR-466l-5p, mmu-miR-466m-3p, mmu-miR-466m-5p, mmu-miR-466n-5p, mmu-miR-466o-3p, mmu-miR-466p-3p, mmu-miR-466p-5p, mmu-miR-466q,
mmu-miR-467e-5p, mmu-miR-467f, mmu-miR-467g, mmu-miR-467h, mmu-miR-495-3p, mmu-miR-499-5p, mmu-miR-509-5p, mmu-miR-5101, mmu-miR-511-3p, mmu-miR-5135, mmu-miR-539-3p, mmu-miR-541-5p, mmu-miR-544-5p, mmu-miR-546, mmu-miR-590-5p, mmu-miR-665-3p, mmu-miR-669a-3-3p, mmu-miR-669a-3p, mmu-miR-669c-3p, mmu-miR-669f-3p, mmu-miR-669m-5p, mmu-miR-669o-3p, mmu-miR-674-5p, mmu-miR-677-5p, mmu-miR-686,
mmu-miR-690, mmu-miR-6902-3p, mmu-miR-7008-3p, mmu-miR-7026-3p, mmu-miR-706, mmu-miR-709, mmu-miR-717, mmu-miR-741-3p, mmu-miR-759, mmu-miR-7b-5p, mmu-miR-804, mmu-miR-871-5p, mmu-miR-876-5p, mmu-miR-883a-3p, mmu-miR-883b-3p, mmu-miR-9-5p, mmu-miR-92a-3p, mmu-miR-93-5p, mmu-miR-96-3p
